# obsolete positive regulation of CREB transcription factor activity

Organism: Danio rerio
Source: ZFIN single-gene phenotypes, by affected structure or process
Aspect: biological process

OBSOLETE. Any process that activates or increases the frequency, rate or extent of activity of the transcription factor CREB.

Genes whose perturbation gives this phenotype (1):
- polg (polymerase (DNA directed), gamma): (increased occurrence) zf3275Tg + MO1-polg ZDB-PUB-210121-11; (increased occurrence) polg<sa9574/sa9574> ZDB-PUB-210121-11

Identifier: GO:0032793
Synonyms: activation of CREB; activation of CREB transcription factor
